# negative regulation of early endosome to late endosome transport

Organism: Mus musculus
Source: Gene Ontology annotations
Aspect: biological process
Evidence codes: ISO sequence orthology

Any process that stops, prevents or reduces the frequency, rate or extent of early endosome to late endosome transport.

Genes annotated directly (2):
- Snx12 (sorting nexin 12): involved in, ISO
- Snx3 (sorting nexin 3): involved in, ISO

Identifier: GO:2000642
Parent terms: is a negative regulation of intracellular transport; is a regulation of early endosome to late endosome transport
Regulates: negatively regulates early endosome to late endosome transport
